Organism: Mus musculus
Source: miEAA, NPInter mature

microRNAs (33):
- mmu-miR-1192
- mmu-miR-128-3p
- mmu-miR-153-3p
- mmu-miR-184-3p
- mmu-miR-1962
- mmu-miR-199a-5p
- mmu-miR-199b-5p
- mmu-miR-25-3p
- mmu-miR-299a-5p
- mmu-miR-299b-3p
- mmu-miR-3064-5p
- mmu-miR-32-5p
- mmu-miR-342-3p
- mmu-miR-34b-5p
- mmu-miR-34c-5p
- mmu-miR-363-3p
- mmu-miR-367-3p
- mmu-miR-370-3p
- mmu-miR-411-3p
- mmu-miR-449a-5p
- mmu-miR-449b
- mmu-miR-449c-5p
- mmu-miR-452-3p
- mmu-miR-485-5p
- mmu-miR-495-3p
- mmu-miR-5624-3p
- mmu-miR-6240
- mmu-miR-6369
- mmu-miR-6539
- mmu-miR-7229-5p
- mmu-miR-758-3p
- mmu-miR-92a-3p
- mmu-miR-92b-3p

microRNA set: NONMMUG031215
